GO0007167 enzyme linked receptor protein signaling pathway
Mus musculus, miEAA, miRWalk GO mature

microRNAs (2):
mmu-miR-34b-5p, mmu-miR-375-3p
